acetylcholine binding
Homo sapiens, Harmonizome dataset GO Molecular Function Annotations 2015

Interacting selectively and non-covalently with acetylcholine, an acetic acid ester of the organic base choline that functions as a neurotransmitter, released at the synapses of parasympathetic nerves and at neuromuscular junctions. (Gene Ontology, GO_0042166)

Link: http://amigo.geneontology.org/amigo/term/GO:0042166
Set type: molecular function

Genes (10):
ACHE CHRM3 CHRNA1 CHRNA2 CHRNA3 CHRNA4 CHRNB1 CHRNB2 CHRNB3 CHRND
